microRNA set: NONMMUG015073
Species: Mus musculus
Database: miEAA, NPInter mature

microRNAs (8):
- mmu-miR-10b-5p
- mmu-miR-290a-5p
- mmu-miR-292a-5p
- mmu-miR-293-5p
- mmu-miR-331-3p
- mmu-miR-339-5p
- mmu-miR-3473a
- mmu-miR-362-5p
